Organism: Caenorhabditis elegans
Source: WormEnrichr library InterPro Domains 2019
Set type: genes whose proteins contain a domain or belong to a family

Genes (33):
- efa-6 (Exchange factor for Arf-6)
- unc-31 (Calcium-dependent secretion activator)
- ani-3 (Anillin-like protein 3)
- cnt-1 (ANK_REP_REGION domain-containing protein;Arf-GAP with coiled-coil, ANK repeat and PH domain-containing protein 2;Truncated cnt-1)
- akt-2 (Serine/threonine-protein kinase akt-2)
- cnt-2 (Arf-GAP with ANK repeat and PH domain-containing protein cnt-2)
- grk-2 (G protein-coupled receptor kinase 2)
- gap-2 (Ras GTPase-activating protein gap-2)
- cnk-1 (Connector enhancer of kinase suppressor of ras)
- pac-1 (GTPase-activating protein pac-1;PH domain-containing protein;Rho-GAP domain-containing protein)
- ani-2 (Anillin-like protein 2)
- gap-1 (C2 domain-containing protein;GTPase Activating Protein family;Ras GTPase-activating protein gap-1)
- sos-1 (Son of sevenless homolog)
- dkf-1 (Serine/threonine-protein kinase dkf-1)
- tag-52 (Putative protein tag-52)
- mig-10 (Abnormal cell migration protein 10)
- ani-1 (Anillin-like protein 1)
- akt-1 (Serine/threonine-protein kinase akt-1)
- unc-89 (Muscle M-line assembly protein unc-89)
- grp-1 (GTP exchange factor for ARFs 1)
- tag-325 (Rho-GAP domain-containing protein;WW domain-containing protein tag-325)
- ced-12 (Cell death abnormality protein 12)
- mrck-1 (Serine/threonine-protein kinase mrck-1;non-specific serine/threonine protein kinase)
- pdk-1 (3-phosphoinositide-dependent protein kinase 1)
- stn-1 (Syntrophin-1)
- plc-3 (1-phosphatidylinositol 4,5-bisphosphate phosphodiesterase gamma plc-3)
- soc-1 (Multisubstrate adapter protein soc-1)
- vav-1 (Protein vav;Protein vav-1)
- mtm-5 (Myotubularin-related protein 5)
- unc-112 (Protein unc-112)
- dyn-1 (Dynamin)
- dkf-2 (Serine/threonine-protein kinase dkf-2)
- unc-104 (Kinesin-like protein unc-104)

Gene list: Pleckstrin homology domain
